mitochondrial S-adenosyl-L-methionine transmembrane transport
Caenorhabditis elegans, Gene Ontology annotations

The process in which S-adenosyl-L-methionine is transported across a mitochondrial membrane, into or out of the mitochondrion.

Identifier: GO:1990543
Parent terms: is a S-adenosyl-L-methionine transmembrane transport
Aspect: biological process
Evidence codes: IMP mutant phenotype

Genes annotated directly (1):
- slc-25A26 (Mitochondrial carrier protein PET8): involved in, IMP PMID:38361361
